Relations of Homo sapiens CERS4 in curated interaction databases, through Pathway Commons

CERS4 interacts with ACKR2 (BioGRID) [PMID 33961781]; APOB (BioGRID) [PMID 33961781]; ATP6AP1 (BioGRID) [PMID 33961781]; C1QL4 (IntAct/BioGRID) [PMID 32296183]; C5AR1 (BioGRID) [PMID 33961781]; CCL4L1 (IntAct/BioGRID) [PMID 32296183]; CCL4L2 (IntAct/BioGRID) [PMID 32296183]; CERS6 (BioGRID) [PMID 33961781]; CLEC1A (IntAct/BioGRID) [PMID 32296183]; COL4A5 (IntAct/BioGRID) [PMID 32296183]; CTXN3 (IntAct/BioGRID) [PMID 32296183]; CXCL16 (BioGRID) [PMID 32296183]; CYB5R3 (IntAct/BioGRID) [PMID 32296183]; EMD (IntAct/BioGRID) [PMID 32296183]; FATE1 (IntAct/BioGRID) [PMID 32296183]; FCER1G (BioGRID) [PMID 32296183]; FXYD6 (IntAct/BioGRID) [PMID 32296183]; GOPC (BioGRID) [PMID 33961781]; GPR151 (IntAct/BioGRID) [PMID 32296183]; IER3IP1 (IntAct/BioGRID) [PMID 32296183]; IGFBP5 (IntAct/BioGRID) [PMID 32296183]; IPPK (IntAct/BioGRID) [PMID 28514442, 33961781]; ITGAM (IntAct/BioGRID) [PMID 32296183]; JAGN1 (IntAct/BioGRID) [PMID 32296183]; LHFPL5 (IntAct/BioGRID) [PMID 32296183].
CERS4 interacts with LPAR1 (IntAct/BioGRID) [PMID 28514442]; MS4A1 (IntAct/BioGRID) [PMID 32296183]; NAT8 (IntAct/BioGRID) [PMID 32296183]; NEU1 (IntAct/BioGRID) [PMID 32296183]; OTULINL (BioGRID) [PMID 31056421]; PLP2 (IntAct/BioGRID) [PMID 32296183]; PNLIPRP1 (IntAct/BioGRID) [PMID 32296183]; POMK (IntAct/BioGRID) [PMID 32707033]; PTPN9 (IntAct/BioGRID) [PMID 32296183]; RABL3 (BioGRID) [PMID 33961781]; SCAMP5 (IntAct/BioGRID) [PMID 32296183]; SCD (IntAct/BioGRID) [PMID 32296183]; SEC61B (BioGRID) [PMID 32788342]; SERF1A (IntAct/BioGRID) [PMID 32296183]; SERF1B (IntAct/BioGRID) [PMID 32296183]; SERP2 (IntAct/BioGRID) [PMID 32296183]; SLC13A4 (IntAct/BioGRID) [PMID 32296183]; SLC29A2 (IntAct/BioGRID) [PMID 32296183]; SLC35A1 (IntAct/BioGRID) [PMID 32296183]; SLC35F6 (IntAct/BioGRID) [PMID 32296183]; SLC7A1 (IntAct/BioGRID) [PMID 32296183]; SMIM11 (IntAct/BioGRID) [PMID 32296183]; STX7 (IntAct/BioGRID) [PMID 32296183]; STX8 (IntAct/BioGRID) [PMID 32296183]; TEX264 (IntAct/BioGRID) [PMID 32296183].
CERS4 interacts with TMEM119 (BioGRID) [PMID 32296183]; TMEM176A (IntAct/BioGRID) [PMID 32296183]; TMEM254 (IntAct/BioGRID) [PMID 32296183]; TMEM72 (IntAct/BioGRID) [PMID 32296183]; TOMM6 (IntAct/BioGRID) [PMID 32296183]; TSPO2 (IntAct/BioGRID) [PMID 32296183]; TTYH1 (BioGRID) [PMID 33961781]; UPK1B (IntAct/BioGRID) [PMID 32296183]; VAMP2 (IntAct/BioGRID) [PMID 32296183].